Organism: Drosophila melanogaster
Source: Alliance of Genome Resources curated wild-type expression

Genes expressed here (1):
- rl (rolled): (oogenesis stage S9, immunohistochemistry) PMID:18762251; (oogenesis stage S10, immunohistochemistry) PMID:18762251

Further genes annotated to more specific terms (21):
- Cyp12d1-d (Cytochrome P450 12d1 distal)
- Stat92E (Signal-transducer and activator of transcription protein at 92E)
- lama (lamina ancestor)
- jim (jim)
- Arc1 (Activity-regulated cytoskeleton associated protein 1)
- slbo (slow border cells)
- eya (eyes absent)
- GstE1 (Glutathione S transferase E1)
- Vha16-1 (Vacuolar H[+] ATPase 16kD subunit 1)
- CG7997 (uncharacterized protein)
- path (pathetic)
- scb (scab)
- dome (domeless)
- mirr (mirror)
- EcR (Ecdysone receptor)
- ck (crinkled)
- hts (hu li tai shao)
- emc (extra macrochaetae)
- PIG-T (Phosphatidylinositol glycan anchor biosynthesis class T)
- Vha68-1 (Vacuolar H[+] ATPase 68kD subunit 1)
- scramb2 (scramblase 2)

Structure: nurse cell associated follicular epithelium
A squamous epithelium which covers the nurse cells from the start of stage 9 of oogenesis.
Identifier: FBbt:00007031
Parent terms: is a squamous epithelium; is a female-specific anatomical entity; part of egg chamber
Child terms with annotated genes: stretch follicle cell (21)
